Decreased Susceptibility To Diet-Induced Hepatic Steatosis MP:0031268
Mus musculus, Enrichr library MGI Mammalian Phenotype Level 4 2024

Set type: genes associated with a phenotype
Resource: http://www.informatics.jax.org/

Genes (68):
- Prkab1 (protein kinase, AMP-activated, beta 1 non-catalytic subunit)
- Cnot3 (CCR4-NOT transcription complex, subunit 3)
- Stard10 (StAR related lipid transfer domain containing 10)
- Ncoa3 (nuclear receptor coactivator 3)
- G0s2 (G0/G1 switch gene 2)
- Cnpy2 (canopy FGF signaling regulator 2)
- Ccar2 (cell cycle activator and apoptosis regulator 2)
- Irx3 (Iroquois related homeobox 3)
- Lyplal1 (lysophospholipase-like 1)
- Cav1 (caveolin 1, caveolae protein)
- Scd1 (stearoyl-Coenzyme A desaturase 1)
- Abcg1 (ATP binding cassette subfamily G member 1)
- Pparg (peroxisome proliferator activated receptor gamma)
- Pklr (pyruvate kinase liver and red blood cell)
- Cidec (cell death-inducing DFFA-like effector c)
- Dgat1 (diacylglycerol O-acyltransferase 1)
- Ccdc92 (coiled-coil domain containing 92)
- Rcan2 (regulator of calcineurin 2)
- Sik3 (SIK family kinase 3)
- Sertad2 (SERTA domain containing 2)
- Nr2c2 (nuclear receptor subfamily 2, group C, member 2)
- Mir378a (microRNA 378a)
- Trim72 (tripartite motif-containing 72)
- Akt1 (Akt serine/threonine kinase 1)
- Ncor2 (nuclear receptor co-repressor 2)
- Tsc22d3 (TSC22 domain family, member 3)
- Jund (jun D proto-oncogene, AP-1 transcription factor subunit)
- Clic5 (chloride intracellular channel 5)
- Gatm (glycine amidinotransferase (L-arginine:glycine amidinotransferase))
- Adig (adipogenin)
- Ffar1 (free fatty acid receptor 1)
- Mark3 (MAP/microtubule affinity regulating kinase 3)
- Plin2 (perilipin 2)
- Prkar2b (protein kinase, cAMP dependent regulatory, type II beta)
- Acot13 (acyl-CoA thioesterase 13)
- Pnrc2 (proline-rich nuclear receptor coactivator 2)
- Trpv1 (transient receptor potential cation channel, subfamily V, member 1)
- Adcy3 (adenylate cyclase 3)
- Trim24 (tripartite motif-containing 24)
- Foxo6 (forkhead box O6)
- Hif1an (hypoxia-inducible factor 1, alpha subunit inhibitor)
- Leprot (leptin receptor overlapping transcript)
- Dusp1 (dual specificity phosphatase 1)
- Uts2 (urotensin 2)
- CCL13
- Sgms2 (sphingomyelin synthase 2)
- Hspa12a (heat shock protein family A (Hsp70) member 12A)
- Tchp (trichoplein, keratin filament binding)
- Ucn3 (urocortin 3)
- Ms4a7 (membrane-spanning 4-domains, subfamily A, member 7)
- Igf2bp2 (insulin-like growth factor 2 mRNA binding protein 2)
- Creb3 (cAMP responsive element binding protein 3)
- Soat2 (sterol O-acyltransferase 2)
- Trpc4ap (transient receptor potential cation channel, subfamily C, member 4 associated protein)
- LINC01157
- Socs2 (suppressor of cytokine signaling 2)
- Maf1 (MAF1 homolog, negative regulator of RNA polymerase III)
- Mapk8ip1 (mitogen-activated protein kinase 8 interacting protein 1)
- Zbtb22 (zinc finger and BTB domain containing 22)
- Col1a1 (collagen, type I, alpha 1)
- Sra1 (steroid receptor RNA activator 1)
- Mstn (myostatin)
- C1qtnf5 (C1q and tumor necrosis factor related protein 5)
- Pask (PAS domain containing serine/threonine kinase)
- Cnot6l (CCR4-NOT transcription complex, subunit 6-like)
- Creld2 (cysteine-rich with EGF-like domains 2)
- Ppp1r3g (protein phosphatase 1, regulatory subunit 3G)
- Crbn (cereblon)
